Set: HB1119
Species: Homo sapiens
Database: Enrichr library DepMap CRISPR GeneDependency CellLines 2023
Set type: genes whose CRISPR knockout reduces the fitness of a cancer cell line
Resource: https://depmap.org/

Genes (684):
AARS2, ABHD11, ACACA, ACD, ACTR5, ADAT2, ADAT3, ADIPOR2, ADSS2, AFF1, AIFM1, AK2, ALAD, ALAS1, AMPD3, ANKRD49, ANKRD52, ANKRD65, AP1G1, AP1M1, ARHGAP45, ARID1A, ARID4B, ASCC3, ATAD3A,
ATAD5, ATG9A, ATIC, ATP13A1, ATP1B3, ATP5ME, ATP5MG, ATP6V0A2, ATRX, ATXN2, AURKAIP1, BAZ1B, BCL11A, BCL2, BCS1L, BIRC2, BLTP2, BOLA3, BRD1, BRD2, BRD9, BRIP1, BRMS1, BSN, BTAF1,
C18ORF21, C9orf78, CABIN1, CAD, CADM4, CAND1, CARM1, CARNMT1, CARS2, CASC3, CBFB, CBLL1, CCDC12, CCNC, CCND3, CCNF, CD2BP2, CDC25A, CDCA3, CDIN1, CDK13, CDK6, CDS2, CEBPA, CEND1,
CEP43, CEP55, CEP85, CHTF18, CHTF8, CHTOP, CIRSR, CIT, CITED4, CLK3, CMAS, CMC1, CMIP, CNOT11, CNOT2, CNPY2, COA3, COA5, COA6, COA7, COASY, COG4, COMT, COQ2, COQ7,
COX11, COX14, COX16, COX18, COX5B, COX6B1, COX6C, COXFA4, CPOX, CTBP1, CTC1, CTDNEP1, CUL2, CWC25, CXCL2, CXXC1, CYC1, DARS2, DAXX, DAZAP1, DCAF15, DCP2, DCPS, DCTD, DDA1,
DDI2, DDX19A, DDX28, DDX31, DDX39A, DEFB129, DENND4A, DET1, DHODH, DHX29, DHX30, DHX35, DLD, DLST, DMAC1, DMRTB1, DNAJB11, DNAJB6, DNAJC2, DNLZ, DOLK, DOT1L, DPH1, DPH5, DPH6,
DPY30, DRAP1, DROSHA, DSCC1, EARS2, EBF1, EDC4, EEFSEC, EFNA3, EFR3A, EHMT2, EIF4E2, EIF5B, ELOA, ELOF1, EMC1, EMSY, ENDOG, ENO1, EP300, EPSTI1, ERAL1, ERCC1, ERCC4, ERCC8,
ERG, EXOC6, EXOC7, EXOC8, FAAP100, FAAP24, FAM13B, FAM168A, FAM25A, FAM50A, FANCA, FANCC, FANCD2, FANCE, FANCF, FANCI, FANCL, FANCM, FARS2, FERMT3, FH, FIS1, FLCN, FLT3, FPGS,
FRG2C, G3BP1, G6PD, GADD45GIP1, GART, GATAD2A, GATB, GATC, GCLC, GCSH, GEN1, GET1, GET4, GFM1, GFM2, GIGYF1, GIGYF2, GLRX5, GOLGA6D, GON4L, GOT2, GPATCH8, GPI, GPR132, GRSF1,
GSS, GTF2H5, GTPBP8, GTSE1, H2AC7, H3C11, HEATR3, HEATR5B, HEMK2, HEXIM1, HIGD2A, HLCS, HMBS, HNRNPA1, HNRNPA1L2, HNRNPA2B1, HNRNPA3, HNRNPD, HNRNPF, HOXA9, HSD17B10, HSP90AB1, HSPA14, HUS1, IBA57,
ID3, IGLL1, IGLON5, IKBKG, IKZF1, IMMT, IMPDH2, INTS10, INTS14, INTS15, IREB2, IRF2BP2, IRS2, ISCA1, ITPK1, JADE2, JMJD1C, JMJD6, KAT6A, KAT7, KCTD10, KDM1A, KDM5C, KDM8, KEAP1,
KGD4, KIF14, KLF16, KMT2A, KMT2B, KMT2D, KMT5B, KNTC1, KPNA2, KRABD5, KRAS, KRTAP10-11, KRTAP10-9, KRTAP4-8, KRTAP4-9, KRTAP5-1, KRTAP5-3, LAMTOR1, LARS2, LIAS, LIG1, LIPT1, LIPT2, LMNB1, LRP1,
LRP8, LRRC37A3, LSM12, MAF1, MALL, MAML1, MAP3K7, MAPK14, MARCHF5, MATR3, MBNL1, MBTPS2, MCPH1, MDH2, MEAF6, MED10, MED13L, MED15, MED16, MED19, MED23, MED24, MED7, MEF2C, MEIS1,
MEN1, METTL1, METTL17, MGAT1, MICOS10, MICU1, MIMS1, MIOS, MIPEP, MIX23, MLLT1, MORF4L1, MRE11, MRM2, MRM3, MRPL11, MRPL12, MRPL13, MRPL14, MRPL15, MRPL16, MRPL17, MRPL18, MRPL2, MRPL20,
MRPL22, MRPL23, MRPL24, MRPL28, MRPL3, MRPL42, MRPL44, MRPL47, MRPL48, MRPL50, MRPL52, MRPL54, MRPL58, MRPL9, MRPS15, MRPS17, MRPS18B, MRPS2, MRPS25, MRPS26, MRPS27, MRPS30, MRPS33, MRPS35, MRPS6,
MRPS7, MSI2, MSL1, MTCH2, MTERF3, MTF1, MTG1, MTHFD1, MTIF2, MTRFR, MXRA7, MYB, MYBL2, NAA30, NACA2, NAMPT, NARS2, NASP, NDUFA1, NDUFA10, NDUFA13, NDUFA2, NDUFA6, NDUFA8, NDUFAF3,
NDUFAF4, NDUFAF6, NDUFB4, NDUFB5, NDUFB8, NDUFS1, NDUFS2, NDUFS7, NDUFV1, NFRKB, NFYA, NIPBL, NMNAT1, NOA1, NOTUM, NPB, NR2C2AP, NSMCE1, NSMCE2, NSUN4, NUP188, NUP37, OGA, OR10A4, OR5L2,
OR6C6, ORC2, OTUD5, OXSM, PARN, PARS2, PATL1, PBX2, PCM1, PCYT2, PDS5A, PDSS1, PDSS2, PERP, PET100, PET117, PFAS, PI4KB, PIAS4, PIH1D1, PIK3CD, PMM2, PMVK, PNISR, PNKP,
POGZ, POLE3, POLE4, POLG, POLR1G, POM121, POT1, POTEF, PPA2, PPCDC, PPCS, PPIH, PPM1N, PPP6C, PPY, PQBP1, PRAMEF20, PRB2, PRCC, PRDM10, PREPL, PRKAR1A, PRKRIP1, PRORP, PRPF39,
PSIP1, PSMF1, PSTK, PTAR1, PTBP1, PTCD1, PTP4A2, PUS3, QRSL1, RAB10, RAB11A, RAB35, RAB6A, RAB7A, RABIF, RAD50, RANBP1, RANBP3, RB1CC1, RBM10, RBM12, RBSN, RC3H1, RCC1L, RCOR1,
RECQL5, RELA, RER1, RERE, REXO2, RFK, RFWD3, RGP1, RHBDF1, RHNO1, RIPK1, RNASEH1, RNASEH2A, RNASEH2C, RNF123, RNF168, RNF31, RNF40, RPP25L, RPRD1B, RPUSD3, RPUSD4, RSRC2, RTTN, RUNX2,
SAP130, SCAF1, SCAF8, SCLY, SCO2, SCYL1, SDHA, SDHAF1, SDHAF2, SDHB, SEC62, SEPHS1, SEPHS2, SEPSECS, SERF2, SETD1B, SETD2, SH3BP5L, SIK3, SINHCAF, SIRT7, SIVA1, SLC16A1, SLC20A1, SLC25A1,
SLC25A19, SLC25A26, SLC25A28, SLC25A38, SLC25A5, SLC25A51, SLC35A1, SLC38A2, SLC3A2, SLC4A7, SLC5A3, SLC7A1, SLC7A5, SLX4, SMARCA4, SMARCAL1, SMARCC1, SMARCD1, SMARCD2, SNRPA, SOS1, SOX15, SOX7, SP1, SP3,
SPAG5, SPICE1, SREK1, SRM, SRRM2, SS18, SSBP1, STEAP3, STIP1, STK11, STN1, STRIP1, SUB1, SULT1A1, SUPT3H, SUPT7L, SUV39H1, SUZ12, SYNCRIP, TACC3, TADA1, TAF13, TAF6L, TAFAZZIN, TBK1,
TBL1XR1, TCEAL9, TCF12, TEDC1, TEDC2, TEFM, TEKT4, TEN1, THOC6, TIMM8A, TKT, TMEM208, TNFAIP3, TOMM70, TOR1AIP2, TOX4, TPK1, TPRKB, TRADD, TRAF2, TRIM28, TRIT1, TRMT10C, TRMT6, TRMT61A,
TRNAU1AP, TRUB2, TSEN34, TSFM, TTC14, TUBD1, TUBE1, TUFM, TWNK, TXNRD1, UBE2A, UBE2T, UBN1, UBR5, UMPS, UQCR10, UQCRB, UQCRQ, UROS, USP34, UTP14A, VDAC2, VEZT, VPS16, VPS29,
VPS45, VPS52, VPS53, VPS54, VPS8, WAC, WAPL, WARS2, WDR4, WDR48, WDR59, WIZ, XCL2, XPR1, XRCC1, XRCC2, YEATS2, YTHDF2, ZBED4, ZBTB1, ZBTB2, ZBTB7A, ZC3H4, ZEB2, ZFP36L2,
ZMIZ1, ZMYND8, ZNF143, ZNF217, ZNF281, ZNF592, ZNF629, ZNHIT1, ZRANB2
